Organism: Mus musculus
Source: Alliance of Genome Resources disease annotations
Evidence codes: IEA electronic annotation; TAS traceable author statement

Associated genes (1):
- Lgi1 (leucine-rich repeat LGI family, member 1): implicated, TAS (Tg(Lgi1*)#Mpan) PMID:19701204; TAS (Lgi1<tm1.1Ics>) PMID:20659958; TAS (Lgi1<tm1Mafu>) PMID:20133599 | implicated via orthology, IEA based on LGI1 (Hsa)

Disease: familial temporal lobe epilepsy 1
A temporal lobe epilepsy characterized by autosomal dominant inheritance of partial seizures originating from the temporal lobe that are often accompanied by auditory symptoms and that has material basis in heterozygous mutation in the LGI1 gene on chromosome 10q24.
Identifier: DOID:0060748
Synonyms: ADLTE; ADPEAF; AUTOSOMAL DOMINANT EPILEPSY WITH AUDITORY FEATURES; Autosomal Dominant Lateral Temporal Lobe Epilepsy; Autosomal dominant partial epilepsy with auditory features; ETL1
Parent terms: is a autosomal dominant disease; is a temporal lobe epilepsy; is a sleep disorder
